Disease: ovarian dysgenesis 2
Species: Xenopus laevis
Database: Alliance of Genome Resources disease annotations
Description: A 46 XX gonadal dysgenesis that has material basis in mutation in the BMP15 gene on chromosome Xp11.
Identifier: DOID:0080494
Synonyms: BMP15-RELATED DISORDER; hypergonadotropic ovarian dysgenesis, X-linked; hypergonadotropic ovarian failure due to ovarian dysgenesis; ODG2
Parent terms: is a X-linked monogenic disease; is a 46 XX gonadal dysgenesis
Evidence codes: IEA electronic annotation

Associated genes (1):
- bmp15.L (bone morphogenetic protein 15 L homeolog): implicated via orthology, IEA based on BMP15 (Hsa)
